Organism: Caenorhabditis elegans
Source: TF2DNA, genes with a predicted binding site upstream (part 5 of 5)

Predicted targets, continued:
pro-2, Y92H12BL.5, srh-180, atf-6, sodh-2, Y105C5A.1273, snf-9, nkcc-1, F16H6.6, mrpl-37, ztf-28, C24G6.8, K08F9.3, hrpf-2, chdp-1, F18E3.13, gtf-2A2, M03B6.4, B0393.9, F23H11.4, F02E9.1, C06A5.10, Y71G12B.23, soc-2, srbc-32,
ctdh-1, K06B9.2, frpr-21, R10E4.6, rep-1, C35B1.4, F38G1.3, ZK822.10, W04G5.3, C27H6.8, frm-10, rpac-40, C29F7.2, oac-21, daf-14, his-45, bud-13, K02A2.5, C17F4.2, Y73B6A.6, B0041.5, hmp-1, F22G12.3, clec-223, F26F4.2,
krr-1, vps-32.2, C54E10.6, mec-19, srv-28, T20B12.3, depd-5, C33B4.2, cpt-3, lin-26, C05C10.5, abu-2, T21C12.4, tyr-4, F54D5.3, arrd-13, wrt-7, Y105E8A.14, srsx-28, C40H1.9, cutl-23, M04G7.2, Y20C6A.4, C49C8.2, plpp-1.2,
ZK1307.4, clc-30, rpl-17, ZC308.4, F14F9.4, F01D5.10, F22H10.1, mpz-4, F37C4.6, tag-196, hdl-1, F19D8.2, hpo-26, alh-12, Y66D12A.13, inx-17, srsx-40, znf-236, F57C9.6, R10E4.1, C06E4.1, snf-2, rpl-3, ttr-18, fip-2,
tcer-1, srh-240, K01H12.4, clec-59, cyp-13A2, Y42H9AR.4, C31C9.7, vglu-3, phf-14, ncl-1, fozi-1, gcy-18, fbxa-151, Y57G7A.1, F10E7.9, srj-7, C34F11.2, F43C1.7, T21H8.5, taf-8, Y48A5A.3, C25H3.7, F30H5.5, trp-1, rps-14,
F10D11.6, F54H5.2, F42A10.7, thum-3, his-31, oac-54, srg-60, aat-8, C06E1.11, Y54F10BM.12, ptc-2, Y54E10A.13, T26E3.7, zim-2, F44B9.2, F11C7.6, Y54E5A.2, pph-7, F41G3.21, toh-1, ugt-29, acr-15, F21F12.1, gsp-2, ZK218.4,
F48E3.9, magu-4, srd-27, fbxa-90, lron-8, npr-23, CD4.8, cft-1, col-85, F59A6.11, E02H9.2, T11F9.10, B0041.8, mel-28, Y4C6B.1, duo-1, nhr-2, mks-2, metl-17, B0205.9, T22B11.3, Y41C4A.17, F28F8.9, F09G8.5, T04F8.7,
nas-21, R09E10.10, nosr-1, 21ur-14258, F17H10.1, F48D6.4, sqt-3, col-168, K11D12.6, spin-1, prx-3, C09B9.2, ZK858.8, rol-6, F40G9.9, Y59A8B.12, ceh-48, rpl-13, ubc-21, C18H2.2, ZC239.14, paxt-1, ZK1010.2, C49A9.9, evl-14,
Y40B10A.4, exp-2, ceh-62, F38A1.13, T28A8.5, R06A10.3, Y76B12C.6, lgc-48, srh-125, nhr-225, clec-139, F54E7.9, F33C8.4, cope-1, mrpl-41, snt-3, F40G9.12, C33F10.8, C09B8.4, nra-2, C47E12.11, C56C10.9, zfh-2, srsx-26, try-11,
C07D8.6, gly-1, ZK829.7, ruvb-2, srw-121, C10C5.5, T22F7.3, tank-1, nspf-1, fbxb-66, srx-24, ZK1127.13, wdr-12, tipn-1, srh-247, ZK666.15, osm-3, W02G9.4, dsb-1, C30H6.9, str-135, K04G7.1, T10G3.8, C14C11.1, T16H12.3,
C14B9.2, asah-1, C03H5.6, Y82E9BL.18, C06E2.2, arrd-19, abhd-11.2, mrps-12, Y57A10A.31, R11H6.2, ifta-2, cbpl-1, C36C5.12, R08C7.8, fbxa-42, vha-13, srt-59, F15H10.5, tag-322, T14G12.11, mob-3, W01H2.2, K02E7.12, bcl-11, ags-3,
clec-263, T28D9.4, F44D12.8, mrps-10, Y51H7BR.4, F16B4.5, AC8.3, T24H7.2, R13A1.1, F21D9.3, B0273.1, D2062.5, F46B6.2, Y69A2AR.16, nlp-89, Y43F8B.9, F37C4.4, str-99, zipt-2.2, ZK185.2, tph-1, C41G11.1, F53A3.1, lido-14, glb-11,
nobh-1, C05A2.4, mpc-2, T27A8.5, F35D2.1, pek-1, acs-6, C14E2.6, H32C10.1, smc-6, Y32G9A.12, his-56, M03A8.3, clec-204, B0457.4, C03F11.2, F10D11.5, msrp-2, C28D4.7, C26B9.5, srg-59, ccd-5, ZK1290.13, Y73B6BL.45, C05D11.13,
col-144, Y71F9AL.1, R07E4.1, Y57G11C.499, his-8, smu-2, etc-1, dct-14, K08F9.1, fbxc-22, del-6, Y51A2A.16, pole-1, pcca-1, T25E12.6, R06C1.6, T20B3.1, imb-1, kbp-3, T05E12.8, C15H9.4, abch-1, lmd-1, F14H3.12, pot-3,
spe-19, lig-4, srx-116, cah-5, samp-1, F34H10.3, T26H5.11, T25F10.4, ubr-4, K12C11.3, R12B2.2, F55A4.3, C16D9.5, tbx-39, C45G9.2, fbxa-76, ZK973.9, F40H3.6, numr-2, sre-9, ZC334.13, T23F2.3, exc-12, Y57G11C.33, dhgd-1,
acr-8, F40H3.1, srh-145, chch-3, mtm-6, rhgf-1, AH9.6, T02E9.5, C44B12.3, C55A6.1, atg-4.2, bec-1, maph-1.1, Y46H3D.8, F58A3.3, cyp-33A1, gtnt-52, C06G3.4, F53C3.8, tkr-3, sago-2, tin-13, F36A4.4, tmem-138, nssp-74,
taf-7.1, C35B1.2, C17D12.9, F22E5.21, C11H1.9, idi-1, T01C8.3, plc-4, ric-3, fipr-12, str-46, fbxc-39, T03F1.12, F36D1.10, C11G10.1, Y95D11A.3, C17E7.4, F39D8.3, C09E8.1, wdfy-3, mrpl-11, E02H1.1, gst-15, hda-2, bam-2,
stau-1, C34E7.3, adss-1, R05H10.3, zig-7, rps-15A, gtnt-56, F42D1.4, Y66C5A.1, ver-4, F41G4.7, hlh-28, pals-20, set-23, pign-1, tyr-1, F58A6.2, str-120, K10D2.8, daam-1, ZC581.2, F09C11.1, num-1, kqt-1, hrpf-1,
epg-2, malt-1, F13B6.3, unc-36, skr-15, klo-2, cyp-25A3, nssp-58, gsr-1, T27C5.10, M01D7.9, Y32H12A.1, Y22F5A.11, dib-1, str-40, pqn-89, clec-142, frpr-8, mca-2, W06D11.2, F01G12.1, F35H8.2, rpn-8, T10B9.14, C05G5.3,
fbxa-224, Y41C4A.7, cest-13, fbxa-157, C39E9.12, Y43F8B.18, Y37E11B.6, mage-1, C12D12.1, twk-49, nhr-228, C41D11.10, glrx-21, xol-1, T05B4.10, npp-24, taf-1, B0563.18, aqp-6, chp-1, ZK721.4, F36H5.8, dab-1, anoh-1, acs-14,
F13B12.2, F16F9.1, kup-1, W02D9.4, algn-13, emb-30, fce-1, F22H10.3, Y65B4A.9, Y41D4B.4, frm-8, twk-18, C07B5.8, rgs-9, ech-7, srsx-16, F35H8.4, C29F9.6, emg-1, F19C7.4, Y71F9AM.8, W08E12.6, C07G3.10, nspg-8, cdkl-1,
algn-1, cwf-19L2, Y11D7A.8, Y4C6A.3, pqn-36, cec-8, clec-24, his-34, daf-31, etfm-1, elk-2, mdt-20, ift-20, C25F6.1, F43B10.1, ins-4, R102.4, sru-9, enu-3.2, rev-3, F09G2.2, ZK1320.7, B0228.1, F58F9.1, Y54G2A.10,
F17E5.2, str-60, kbp-2, cyp-13B1, rsy-1, ugt-13, F14D2.19, fem-2, lin-59, W09D10.5, srz-90, srg-14, sru-36, gtf-2E1, H05L14.2, Y73F8A.36, Y43F8B.25, H03E18.1, Y46G5A.8, C39B5.2, C09G9.5, C46H3.3, npr-40, cest-28, F59E11.7,
K12D12.4, ZK643.7, lgc-6, D2030.3, rbm-5, nspa-5, Y65B4BL.4, T20G5.8, aprt-1, C14F11.4, Y77E11A.12, T25B6.3, srt-24, dcr-1, Y47C4A.1, oac-1, B0286.1, pfd-6, F37A8.2, mec-14, F47E1.5, gna-2, AC3.5, srg-53, D2062.13,
ZC581.10, spig-6, rcor-1, flp-26, ceh-5, glb-1, nhr-222, serp-1.1, rsef-1, T19H12.2, bigr-1, pugs-8, nspd-6, nssp-52, hex-3, srw-72, C41G7.8, R03E9.2, srt-8, hlb-1, K04G2.7, F25F8.1, rml-4, F11C1.10, F40D4.12,
F16H6.7, F27D4.7, C11E4.8, rme-4, C50E3.11, sre-34, natb-1, nssp-89, T10B5.2, srx-129, jmjd-1.2, ptl-1, hcp-4, hpo-32, F57F4.2, ets-4, pqn-82, gly-15, C46G7.1, ZC123.1, zhp-4, lin-65, C30H6.5, uev-2, srw-90,
twk-42, C54E10.1, nekl-2, T28D6.5, prmn-1, D1046.2, plc-1, tba-9, F43C9.2, prmt-9, tmc-1, T09B9.5, cyp-33C2, arv-1, C27H6.9, F21H7.3, ubxn-4, T12B5.15, C33E10.8, C17B7.14, Y43F8B.28, rpn-10, Y105C5A.15, bra-1, mpc-1,
C35D6.3, srab-2, spig-3, hsp-90, let-418, K01A6.4, rpl-31, F35C5.3, col-108, K08E4.2, R08A2.5, dock-11, soc-3, str-206, msp-63, hpo-27, F42A10.5, C31H5.1, F41F3.3, nssp-19, W04B5.5, nuo-6, fbxc-34, txt-14, clec-4,
F10C1.3, T07F12.1, rps-25, hecd-1, ZK666.4, T27E7.3, str-196, eyg-1, B0001.8, C55B6.4, C04E6.8, C34H4.2, col-63, vti-1, paf-2, srab-20, pugs-10, cnc-7, hrg-11.4, chil-6, T15B7.15, srd-55, F34D10.8, pgp-13, F58H1.2,
nhr-217, ZK662.6, vamp-8, nas-19, F01D5.3, F22D3.5, adt-3, Y105C5A.22, fbxb-114, acr-19, T23F2.2, srh-88, plst-1, mog-1, ops-1, arx-4, cal-5, rps-7, W05G11.2, F56C9.10, cfh-1, lgc-14, flp-5, ndus-8, T24E12.1,
tcc-1, prx-6, frpr-18, Y46H3C.4, M7.8, dma-1, cki-1, riok-2, Y52B11A.12, Y105C5B.19, unc-27, linc-4, idha-1, egl-18, dec-7, str-232, cri-3, srbc-81, M01G12.5, T24H10.4, spe-6, ppfr-2, T27A3.5, C36H8.1, W04C9.2,
C47E8.11, gpx-5, C17F4.12, mxl-1, R08E3.2, Y82E9BR.6, F48G7.4, F26A3.1, R03H10.1, F16G10.15, Y37H2A.11, rpl-11.1, F02E11.4, tre-5, arl-5, F26D2.14, sra-34, srg-47, R13D7.2, fbxb-65, W02A2.8, nhr-246, hlh-17, F46B3.8, K04A8.10,
nhr-271, C56G2.9, C52G5.2, dyf-13, metl-5, F39C12.1, srt-43, nep-12, C54C6.4, klu-1, semi-1, F52E1.17, F38B2.3, T23B3.5, sri-60, F13G3.12, pkal-1, Y53G8AR.9, twnk-1, W10C8.4, T25B9.8, gnrr-1, mlt-10, Y59H11AR.4, clec-55,
cec-4, C37C3.10, cylc-2, M151.9, pgm-3, T04H1.5, nhx-5, ZC373.5, C14E2.11, lpr-2, nmy-3, K10G4.10, ZC581.7, ZK856.16, pkc-2, pqn-24, C28H8.5, C18A3.10, skpt-1, his-49, F53E10.1, bir-2, srh-169, dylt-2, R11A8.1,
gur-3, str-185, T04F8.8, gtf-2F2, AH6.17, pars-1, inpp-4B, idpb-1, Y57A10C.9, rnp-1, clec-120, ZK1290.1, sftb-1, wrt-8, F18C5.5, C25F9.10, glb-8, F25A2.1, psa-3, eat-4, cnt-1, knl-1, cal-2, lelo-3, Y97E10AR.8,
lab-2, D1086.2, Y6E2A.7, unc-95, ntl-11, C24H10.3, him-17, C04F5.8, Y57G7A.5, scl-11, H25P19.1, T07F10.5, str-246, Y73F4A.3, nhr-14, nhr-227, vps-50, chil-2, twk-10, str-102, ric-4, C48B4.7, spig-4, zhp-1, F07H5.10,
stam-1, pkc-1, slc-36.2, casc-3, asd-1, cmk-1, ncap-1, swsn-2.2, acer-1, Y22D7AL.16, sdz-7, srab-16, Y47D7A.3, F59A1.6, C26B2.8, R05D3.8, Y71A12B.24, din-1, aex-5, nspg-14, hot-5, T10H4.13, F10E7.6, gst-1, F53C3.7,
linc-1, cwp-3, C23F12.4, R07E3.4, K10D3.4, xtr-2, C53A5.13, prx-5, frpr-17, Y32G9A.3, C11G6.2, srx-28, F41F3.1, fat-6, best-14, fbxa-37, fbxa-52, rack-1, AC8.11, Y54G2A.19, T04A11.2, D2005.1, C49G7.1, C01B7.7, F42E8.1,
lex-1, col-71, F59C6.12, F27C1.2, tlk-1, F09F9.5, grl-15, C50E10.2, T18D3.6, Y105E8B.7, C36C5.15, T20D4.11, srw-32, egl-6, daz-1, sdz-9, Y87G2A.16, poml-1, srbc-38, cutl-4, F32G8.2, ZK930.5, bcc-1, F46C8.1, F55G11.1,
F56H6.7, tsp-11, fkb-2, hsp-3, pugs-4, laat-1, tsp-12, F37B4.10, his-40, nac-1, lias-1, Y55B1BL.1, sre-46, prp-39, rab-28, Y17D7B.4, pdxk-1, F26F2.1, srh-293, F26C11.1, nsph-3.2, C23H5.8, C03D6.1, C27C7.5, lipl-1,
ZK185.5, slmp-1, C35D10.7, C07A9.12, Y37A1A.4, R155.4, W08A12.2, Y105C5B.8, ergo-1, clc-26, str-125, F53F8.6, F40H6.2, sgo-1, best-25, C17D12.5, F31E8.1, srr-7, hlh-1, Y106G6H.14, intk-1, ina-1, Y71H2B.2, B0281.6, chw-1,
D1022.5, C29A12.6, srbc-84, lgc-23, srd-56, csq-1, ifc-2, sra-33, Y53G8AL.3, tceb-3, grsp-3, W02G9.10, coq-1, cyp-33D1, F18E9.1, dom-3, mif-1, F20D1.3, arrd-23, T05A7.6, fahd-1, CE7X_3.1, fbxa-190, daf-10, grk-1,
oma-2, gst-30, elli-1, pqn-27, K08D8.12, C13A2.3, T16G1.13, F36G9.7, C34E10.9, EGAP2.2, Y62H9A.7, vhp-1, srx-67, fbxb-95, Y77E11A.7, adh-1, aptf-3, gpdh-3, C38C5.1, fbxa-44, srg-50, K12D12.5, alg-5, fbxa-113, paf-1,
irld-49, algn-3, Y43F8B.19, T09A5.14, tlp-1, Y39B6A.43, F55A11.11, H06A10.1, C06E4.2, C35D6.4, 21ur-15455, Y48G9A.12, kat-1, F56H6.9, clec-254, C03H5.5, ZK632.2, C01B10.3, T03F7.6, C07B5.6, C47D12.2, rfip-1, abce-1, viro-2, F13A2.1,
Y19D10A.1, spcs-1, srh-200, ZK1290.15, cutl-29, Y47H9C.1, sdhb-1, CE7X_3.2, zen-4, T25B2.2, zwl-1, R07B1.11, ceh-23, ZK622.4, T24D5.2, Y71A12B.15, C14B4.2, cls-2, chil-18, memi-3, hlh-34, hlh-13, dxbp-1, srd-26, smz-2,
M163.6, K10G6.5, chil-16, arrd-11, str-114, pqn-68, snx-1, rpa-2, glt-1, T26C5.2, C33D9.6, lips-8, Y26G10.4, C17F4.8, C25F9.11, F10G2.1, T25D10.4, nhx-6, mfsd-8.2, zfr-1, hrg-14, T26H10.2, ceh-13, avr-14, taf-11.3,
ZK856.11, K02E11.11, fbxc-10, T02E1.6, C17H12.2, C55C3.2, Y73F8A.10, ZK354.6, bus-8, nspb-2, his-10, smc-3, C03G5.14, clec-67, F35B3.1, C37A5.11, srd-40, tat-1, Y73F8A.13, srt-11, C15C6.3, tat-5, T19B10.2, C35B1.9, fbxa-14,
rrf-2, C53B4.3, grd-3, pgm-2, F54G2.2, Y51H4A.938, T23B5.3, B0207.11, lbp-3, pqn-21, Y52E8A.6, dbd-9, cash-1, emb-1, srx-22, abhd-5.2, F37C4.5, Y54E10A.10, F55A11.8, ZK813.7, D1086.9, pnk-1, Y56A3A.2, Y6E2A.4, let-4,
acox-1.4, fbxa-102, C18H7.11, plpr-1, C35A11.2, Y46G5A.23, aakg-5, lgc-57, far-5, rsa-1, F53H1.4, dtmk-1, srw-100, clec-148, W08E12.9, rips-1, F36H1.11, gba-1, W02H5.1, Y71G10AR.1, C29F3.7, F38A1.11, wdr-23, efn-2, ain-1,
C03B1.5, T23F2.5, nhr-19, lys-4, ZK993.2, Y22D7AL.13, srx-73, nspb-5, cey-2, cni-1, pud-1.1, nas-20, rom-3, taap-1, C02F5.3, srw-137, spe-45, C02F5.10, F45F2.11, T04F8.3, faxc-2, srsx-1, lpr-3, gmn-1, sre-27,
F42C5.5, sdpn-1, fbxb-17, Y105E8A.2, eat-18, AC7.3, ztf-7, F36H5.14, algn-12, Y45F10C.6, F16B4.6, atf-7, strm-1, C06C3.7, fbxb-63, AC3.12, gpaa-1, fbxc-19, M04C3.2, F56A4.11, M02B1.3, ceh-99, ptp-4A2, pqn-76, bath-4,
Y57E12B.1, col-46, K10D11.5, nep-16, lact-9, kdp-1, catp-4, C24H12.7, K12B6.4, egl-4, sec-6, Y32G9A.5, clec-135, fbxb-61, lys-8, F23B12.1, ttll-12, EGAP9.4, R08D7.7, nhr-120, nol-9, lin-9, E03H12.7, Y41G9A.5, Y38C1AA.1,
srbc-51, C49C3.7, rfc-1, lido-8, scd-2, sdf-9, col-77, C45B2.3, ceh-85, C23H4.8, ZK355.2, str-1, F07B7.14, dscc-1, F22E5.17, K08E7.8, clec-76, brc-1, rsp-8, F59E12.1, rfip-2, Y24D9A.6, F12F6.2, tofu-1, Y71F9AR.2,
igdb-1, arrd-24, unc-50, acsd-1, str-198, zip-10, T11F9.1, B0403.6, tmem-107, C38C6.3, fhod-1, fbxa-168, sru-20, rpac-19, pgp-4, casy-1, zhit-3, sut-6, C32B5.13, trap-3, R11E3.2, ZC239.2, nssp-49, act-5, srxa-9,
eri-12, rpn-1, cat-6, rps-27, pals-2, F13E9.19, Y69A2AR.27, his-6, hsf-1, hum-2, npr-44, Y45F10D.14, sur-6, K01A12.2, srw-51, VC27A7L.1, hmit-1.1, txt-2, T16H12.13, H05C05.4, ZK662.5, srt-41, srd-17, lect-2, BE10.5,
srz-38, F48B9.3, clec-186, rnf-145, best-21, W04E12.4, ins-21, W06D11.5, H05O09.3, taf-12, swt-2, Y105C5B.1413, F55G7.1, M02H5.8, ints-5, T11F9.22, K10H10.13, F21H12.3, unc-59, nrde-4, sri-37, znf-207, K09C6.8, Y71A12C.2, K09E4.4,
tmie-1, K08H2.10, Y39A3CR.5, C28G1.2, K09F6.10, F40F8.11, fbxb-78, tofu-5, phkb-1, smgl-2, mans-3, aqp-5, T06E8.2, C24H11.5, syx-4, Y24D9A.7, scl-10, pals-28, dsbn-1, pes-5, slc-5A12, fog-3, vps-18, plx-2, R04A9.1,
R03H10.4, nse-4, rict-1, D1053.3, lipl-4, gcc-2, T10B5.10, T04F3.3, F49D11.6, pid-2, Y57G11C.36, hcf-1, Y66C5A.2, arrd-6, C24A3.1, spe-43, ZK470.4, ttll-4, pghm-1, ric-7, clec-129, nhr-94, F28H6.6, srj-16, Y38F1A.2,
ZK1098.2, got-1.2, Y116A8C.43, C08E8.10, Y53F4B.16, F02C12.1, M199.7, F02E11.7, srz-23, ZK757.10, npp-11, Y57G11C.1143, F47D2.11, Y32B12A.4, srx-23, Y102E9.5, cth-1, rbx-1, nhr-193, rpl-23A.1, F59B10.4, mltn-6, K07G5.4, mom-4, B0205.13,
K08F9.4, ears-1, pin-2, col-36, ZK355.8, Y22D7AL.9, vha-2, srh-136, rab-21, Y116A8B.4, mtm-1, nssp-28, dpt-1, npp-27, hse-5, Y39A1A.27, B0303.4, C52B9.8, tads-1, F41H10.3, T19B4.5, rpl-34, srx-120, ptr-22, K06A4.6,
F34D10.3, srbc-18, F35H8.12, Y56A3A.28, spat-2, F47G3.1, F59B2.8, F17B5.10, spp-25, clic-1, Y60A3A.19, F35E2.5, F40A3.3, Y54F10BM.3, F21C10.9, T28C12.6, hsp-25, fbxa-35, C55B7.10, his-1, C02F4.5, dsl-7, sor-3, thn-4, C03B1.9,
cyp-35B1, dnj-28, T22B7.7, trpp-12, fbxa-156, twf-2, try-4, Y24D9A.5, C49G7.7, nhr-216, gpa-18, flh-2, C01B4.7, soem-1, F31D5.2, nhr-6, 21ur-4153, ins-22, D1014.2, inx-10, lin-15B, sre-38, ptc-3, scpl-4, F58B4.6,
rabr-3, Y73C8C.12, ptr-10, Y66D12A.24, nac-3, acy-2, clr-1, K08D10.10, act-3, cutl-26, hpo-38, cng-2, F27C1.3, ceh-28, sulp-1, arrd-28, F54C1.1, R11H6.4, R09H10.6, B0034.1, C30B5.2, Y39F10C.2, K01A12.4, ZK856.7, F21C10.1,
fbxc-3, gcy-7, mltn-1, T05C1.3, pak-2, K05C4.2, T24D3.2, K08C9.7, mrpl-32, col-151, Y87G2A.19, phf-33, F53C11.1, srsy-1, ccar-1, ostb-1, txt-18, AC8.12, K02E10.4, T08G5.8, R06A10.1, F56C11.5, ugt-28, dat-1, sup-46,
bath-13, Y67D8C.6, C46C2.2, M88.3, R12E2.7, M57.3, str-172, pitr-5, C02B10.4, F23B12.7, skr-6, dmsr-1, F13H8.1, nhr-99, srh-304, rom-2, srh-42, srb-11, pup-2, elc-1, C09G5.13, ZK512.4, nlp-90, unc-98, R08C7.11,
ceh-30, rpl-13A, ltd-1, sdz-34, sra-27, nas-36, sir-2.3, Y71F9B.2, fbxa-153, clec-48, C14A4.12, lgc-8, K09H11.9, Y39B6A.9, ZC116.1, fbxc-18, C14E2.7, ZK418.10, F59B1.2, fbxa-29, dpy-27, flwr-1, W03F9.11, C24H12.11, Y39A1A.24,
K07A1.20, ztf-27, H39E20.1, W05F2.7, Y53F4B.19, C09G9.1, R10E8.2, clh-4, 21ur-14945, des-2, ZC395.11, Y46H3A.5, T07C4.3, clec-95, ndab-2, T11B7.5, ZK896.5, ral-1, zig-8, ptr-18, srg-62, W08F4.1, C46C2.6, nssp-60, pbs-6,
F57C9.4, efn-4, srd-31, bbs-2, syx-2, gadr-4, C43D7.7, clec-170, F53E10.6, edc-3, F56F10.2, C17C3.15, F36D3.16, fbxa-53, F12E12.12, str-87, egg-3, H20J04.1, F39H2.3, Y71H2AM.11, epi-1, sre-7, pat-2, Y48G1BL.7, K07F5.15,
osta-3, dcs-1, faah-6, Y26G10.5, C02D5.2, ztf-9, T21H3.1, tmem-189, Y71G12B.10, R10D12.13, K02A2.1, ttr-16, srx-128, T05F1.11, pqn-8, glam-2, srh-264, R53.8, F01D5.6, wdr-46, C56E6.9, Y38C9B.3, prdx-2, pepm-1, Y9C9A.5,
T19C4.24, inx-22, rib-1, sna-3, set-18, T09A5.4, fbxa-26, hgo-1, dlc-4, nex-1, cic-1, F27E5.3, nmur-3, nssp-78, C27F2.7, npr-38, EEED8.2, taf-4, kpc-1, K02B7.3, inx-3, F36A4.1, lgc-12, C14A6.7, srt-25,
dgs-1, byn-1, rga-4, ints-7, C06A1.6, pdl-1, met-2, C15A11.4, xbx-3, col-122, srbc-82, C34H4.5, srh-139, F56B6.6, C35E7.7, F41G3.5, F49D11.2, glo-2, F32A5.4, 21ur-11407, T05C3.6, Y51A2B.6, fbxa-45, cnc-11, C42C1.8,
F52E10.3, nas-37, C06G4.6, F16C3.3, col-139, Y69A2AR.25, F46F5.8, pkn-1, txt-8, F09E10.5, T05A7.7, eftu-2, W02H5.11, hrg-9, F53C3.5, zig-11, apd-3, F35H12.5, gar-2, unc-6, C30G7.3, cpt-2, fbxb-39, R13A5.7, W04A8.1,
rpb-8, mpz-5, ire-1, T08H10.3, F08D12.3, F33D4.6, srd-8, Y9C9A.13, his-38, ser-2, rgs-2, F22E5.2, ZK686.1, cth-2, srbc-14, chil-19, pqn-20, fbxa-127, xbx-9, srw-65, bltp-3B, Y51A2D.1, nas-4, F08G2.8, C16C10.9,
K08F4.5, slc-17.7, K08E5.6, set-19, scrm-2, xpo-3, Y39G8C.2, Y41G9A.6, elo-3, ubxn-1, spch-3, srx-10, mgrn-1, chil-9, col-72, clec-56, syg-2, ubc-12, his-51, Y11D7A.7, Y62H9A.1, cutl-22, F19G12.3, C40H1.7, K03D3.2,
melo-1, T24G10.2, W08E12.5, mttu-1, sre-13, sri-38, K08B4.5, T22D1.17, F46A8.5, tdo-2, sri-74, sru-30, nhr-62, C25F9.5, ttr-9, F55C5.10, frpr-15, C14A4.9, col-171, E02C12.6, ncx-2, F28H1.5, T26H8.4, Y9C12A.1, lin-41,
tcab-1, col-127, srx-130, nhr-241, Y44A6D.5, Y18H1A.4, ifta-1, col-130, F56G4.7, csc-1, AC8.4, nhr-223, F01G10.9, C29A12.22, fbxc-5, tag-325, srh-69, str-63, ZC247.2, tbc-14, cids-1, Y39A1A.10, air-2, R09E10.8, T02G6.11,
clec-174, F09E5.12, mtss-1, H02F09.3, hpo-9, tag-68, tin-9.1, F23D12.11, elpc-2, srab-26, Y38H6C.4, mutd-1, cnp-3, usp-46, rtcb-1, nol-58, ZK829.1, F54F7.6, F18E3.11, pgl-3, F40F8.12, Y97E10AR.1, amdh-1, far-3, Y106G6D.6,
ccb-1, nhr-152, Y38E10A.3, F54C9.9, dnj-10, fbxa-62, ncbp-2, K08E4.7, gpa-4, F49E11.7, F10G8.1, slc-25A21, fbxb-51, dpy-17, H20J04.7, sre-3, far-2, C56G7.2, clec-243, srw-33, str-151, B0250.7, C44C10.5, CD4.11, ddx-27,
C27B7.2, msp-49, F55H12.3, T19A6.4, R08F11.7, C02H6.3, T13H5.8, gtnt-16, C33E10.1, 21ur-15364, cld-1, K08H2.4, D1086.8, cutl-8, sri-50, F46G11.2, F48B9.8, ilys-2, B0250.18, srh-31, cas-1, C33F10.12, R107.9, F59A7.8, kdin-1,
immt-1, nos-3, col-160, crn-3, T28B4.2, srh-62, par-5, ZC53.2, prx-2, vpr-1, mct-3, F44B9.9, ZK892.3, smc-5, srh-245, oac-22, zipt-9, clec-54, srw-107, K02E2.6, vep-1, C49H3.16, Y39H10A.4, mrpl-49, cox-6A,
T27E4.1, B0034.4, F29C12.6, col-167, fil-1, Y77E11A.16, C26D10.7, dot-1.3, 21ur-13395, cest-31, C53D6.11, sre-5, frl-1, twk-20, his-26, pdha-1, srh-281, F39F10.5, ssp-32, F52D10.6, mltn-12, herc-1, C31H2.14, lec-2, ZK1127.5,
C14C6.5, ctn-1, his-63, epg-3, srh-76, sdha-2, F54C9.3, plc-3, srx-56, K10C2.2, Y71H2AM.6, dhhc-9, chil-7, cmtr-2, F55E10.5, C08B6.11, C32E8.12, tofu-7, Y113G7B.15, B0310.3, tmem-258, F55F10.3, klp-18, srbc-30, sir-2.1,
Y47H9C.15, C24B5.4, cyp-35A5, C08E3.1, daf-7, F59A3.7, ubc-20, nas-24, F56A8.4, F11D11.21, C50F2.2, B0019.2, Y15E3A.4, eef-1G, ssp-33, Y47D7A.2, C25A6.1, C27H5.6, C03B1.13, gpa-3, tag-89, che-14, B0228.7, R05G9.1, zak-1,
K11H12.10, F14B6.4, T20B5.2, maea-1, nhr-132, mks-6, Y54E10A.6, Y49G5A.1, ndua-13, fat-2, lin-2, sru-29, plag-15, F15G9.3, F54E2.1, gtnt-39, Y40B1B.7, C18H2.3, K09H11.5, E02H1.5, npp-20, C47E12.10, M176.4, F36H9.4, duo-3,
nssp-46, his-3, ZC404.7, C25E10.12, nssp-66, hbl-1, gop-2, F59B2.12, yop-1, miro-1, srh-123, C33D3.5, sqd-1, tag-344, T27A10.2, cest-34, npp-1, F42A6.5, lido-11, Y22D7AL.12, C08A9.10, K07C5.2, F42G8.8, clec-118, pqn-42,
C16C10.4, tgs-1, spk-1, nifk-1, npr-29, sec-20, W09H1.1, lgc-38, F53F4.18, npa-1, H41C03.1, hprt-1, C05C12.4, ZK381.58, F11G11.14, clec-43, his-57, cal-7, F40E3.7, Y106G6E.8, K04C2.2, T25G12.11, srd-72, W03D2.6, tmed-3,
cyp-33C12, gadr-5, F26F2.2, ZK757.2, sqv-1, C46H11.2, Y73C8C.10, F07B7.13, Y51H7C.8, Y69F12A.1, srw-60, sptl-1, chdh-1, enol-1, srxa-14, F27D4.8, srab-8, str-81, rnf-1, C16C8.5, Y39B6A.7, pqn-26, F38B7.10, wago-1, F19G12.1,
T23G11.4, phy-3, glb-20, clec-103, Y54G2A.15, Y61B8A.6, ZK418.11, E04F6.10, C14H10.2, T22F7.5, F52G3.1, ooc-5, F13E9.11, alx-1, T07H6.4, F45D11.5, srz-100, lips-2, D1005.5, C33G3.4, ddn-1, xbx-4, str-250, clec-182, Y47D7A.7,
pals-22, C46H3.2, ZC404.2, pals-9, F45D3.1, D2085.7, F20D12.7, gcy-35, cpb-2, ZK1240.6, bnc-1, chil-5, scl-1, srz-74, bbs-9, lsl-1, Y38F2AR.10, M02E1.1, kin-36, C28C12.12, spe-5, F35B3.7, Y45F10B.12, ZC395.4, kvs-3,
eif-2Bbeta, snb-6, W09D6.1, hrde-4, F55A3.7, cht-5, rig-3, srz-97, abcf-2, F41E6.7, F46C5.2, F56D2.2, gldi-2, C50F4.6, Y73B6BL.31, nud-1, F43G6.4, W03F9.9, srb-15, ifb-2, snu-13, Y34D9A.3, vha-5, rps-3A, T15B7.17,
him-4, F26F12.8, gstk-2, acs-24, col-174, T10C6.6, msp-64, haf-9, 21ur-14652, ZC449.8, srt-64, ZK783.7, sshk-1, W04G5.10, fbxc-35, pqn-79, nep-2, fbxb-85, Y53F4B.24, T05F1.2, Y54G2A.50, F28C10.1, pgap-1, hmg-12, pals-1,
ZC434.10, dbd-15, tag-297, mrp-7, ZK721.3, F53E10.5, H10D18.5, unc-26, F47E1.2, rbm-12, qdpr-1, dpy-31, slx-1, ZK154.6, Y39A1A.3, gst-23, F23D12.4, hlh-15, pha-4, Y51H7BR.8, dpy-10, ent-4, srsx-17, ZK1320.5, T23B12.5,
twk-35, T25B6.4, tsen-54, C50E3.5, nspg-11, F09B9.5, abt-6, clec-138, tax-6, his-13, clpr-3, ins-26, drag-1, Y57G11C.31, C01G12.3, T20D4.20, rpl-37.2, Y73B3A.7, lgc-34, faah-1, T10E9.1, Y102A11A.2, ymel-1, T28B8.1, dim-1,
gst-40, irld-38, acdh-13, teg-1, his-68, atp-3, R106.1, ztf-3, gogo-1, M05D6.9, gly-16, F41B5.1, Y111B2A.2, Y40H4A.2, pals-5, tag-276, tass-1, Y7A9A.1, C45G3.4, blmp-1, ave-1, C02F5.13, R09H10.5, R151.4, dmd-4,
dbd-13, ttr-30, ctsa-3.2, nhr-207, R04E5.8, clec-6, F56B3.3, pygo-1, gck-3, dmsr-2, nstp-6, pgp-10, T01C4.8, tsp-1, mxt-1, fbxc-15, dbd-5, C08G5.3, E03H12.9, nlp-34, brp-1, Y5F2A.3, K06B4.3, T23G11.1, C08B11.9,
drh-3, C35B8.3, W01A11.1, F08D12.12, ucr-2.2, F07G11.7, srz-42, F30A10.14, ZK863.8, T23G11.11, lev-10, F09B12.3, K10C9.9, Y105C5B.23, F54B11.8, T02G6.6, maoc-1, acl-2, K02E10.6, sgt-1, ttr-5, acs-22, srbc-55, C37C3.9, col-33,
nlp-53, C09B8.8, srx-97, M02D8.5, F49D11.7, R11D1.4, exh-1, noa-1, F14F9.5, C05B5.11, fbxc-11, srh-255, Y110A2AM.1, F13D12.10, F01F1.3, Y41E3.6, trx-5, unc-108, spp-23, cyp-33C4, rer-1, str-47, unc-77, fbxa-77, pqn-10,
exc-6, str-263, tnt-4, ZK84.2, K08H2.3, haf-7, T28H11.7, Y38E10A.14, djr-1.1, Y110A2AL.1, cyn-3, him-8, hsp-17, ego-1, F26G5.1, ctf-4, T07F12.2, srx-9, F52E10.4, ttr-37, F21G4.3, vacl-14, nlp-26, C17H12.12, Y110A2AL.4,
set-2, Y44A6C.2, srbc-23, npp-6, wrt-2, Y66D12A.1, acs-15, F13A2.3, F43H9.3, Y55F3AM.5, C10B5.1, Y73E7A.5, C25F9.8, ttr-8, srrt-1, ttr-32, col-81, F44B9.5, moc-3, mcrs-1, spex-3, R09D1.13, txt-12, glel-1, ech-3,
F58F9.8, dhs-6, dbd-8, tbc-9, frpr-10, C05D12.3, hil-7, mog-5, mrt-2, ZC196.5, ndua-8, hrpk-1, Y39E4B.11, Y49F6B.14, srj-26, srz-53, T23G11.10, M199.134, W05H9.4, C16C8.4, nhr-113, Y45F10D.16, kars-1, B0391.14, igdb-3,
Y40B10B.1, sri-27, egas-4, F18A1.7, C39F7.5, C15B12.4, ins-39, srt-67, R13A1.7, R09H10.7, T14G8.4, nssp-6, srg-51, Y77E11A.3, rab-1, B0454.8, bus-12, pacs-1, clec-105, hcp-1, snap-29, srh-17, lpd-6, ugt-27, F42A6.2,
ets-6, Y48G1C.7, ccpp-1, T28D9.1, B0281.1, set-11, pde-5, F45G2.7, ula-1, B0205.5, cTel3X.1, fbxb-57, ldb-1, K07E8.6, F22B7.1, B0554.4, F20A1.8, mac-1, F19C7.2, R13D11.3, C18G1.9, C54D1.7, C14C6.12, nmat-1, col-50,
eakr-1, mafr-1, zhit-1, ndx-3, dcn-1, dgn-1, kin-26, F55C10.5, nphp-2, ogt-1, T19D12.3, mrps-35, ttr-46, nrde-3, his-16, C18E3.1, srh-246, EEED8.15, T04B2.8, F35E12.10, Y67D2.2, C08E8.3, fbxa-54, otub-2, tsp-18,
hex-2, nanp-1, D1086.18, E02H9.7, fbxa-83, Y105C5A.9, mecr-2, gly-2, lgc-39, C50B6.1, tnsl-1, T27E7.1, cbl-1, Y92H12BL.1, folt-1, Y68A4B.3, Y55F3BR.7, T05A7.3, dhs-30, snr-5, T27D12.6, ZC443.1, rpl-5, F26G1.10, nduf-5,
pqn-87, C48B4.3, F37H8.7, spig-10, gtsf-1, ugt-43, F27E5.7, F19B10.1, tag-131, str-67, T04A8.8, F56A4.4, cdt-1, txt-11, Y37E11AL.2, chil-27, Y57G11C.1131, F48A9.1, npr-31, exos-9, rgs-11, Y37E11AL.5, klc-2, gpa-6, gtf-2H4,
spr-3, hsp-70, Y44A6C.1, spp-19, Y38F2AR.13, F32A7.8, F47H4.2, xpo-2, B0294.1, M163.7, Y39A1A.20, mig-18, C38D9.2, R06B10.1, clec-38, B0035.18, C35A5.6, Y49A10A.2, F53E10.3, pms-2, srw-13, W06A7.2, F59F5.5, spp-14, srh-127,
K08E4.8, F47C12.1, C31H1.2, nssp-24, C08F11.2, qars-1, del-10, nemp-1, lev-9, F45D11.1, hrde-1, lgc-24, Y17G9B.11, haps-1, dop-2, Y49A3A.4, F54D5.17, npax-2, nsy-4, acr-12, Y60A3A.23, srw-23, nas-29, F35D11.1, ceh-54,
T08D2.2, ttb-1, Y42A5A.3, scl-7, madf-11, tftc-3, ssp-31, Y17D7C.1, srt-4, lin-52, rpc-1, wsp-1, T08B2.15, F02D8.1, F23C8.12, eif-2A, ZK688.4, mod-1, C42D4.18, F23H12.3, sru-11, K04G2.12, stha-3, R07C12.3, K07E3.1,
F58F9.10, spe-51, F25D1.5, F44A6.3, C31H5.6, Y54F10BM.9, W07G4.5, B0034.7, C14A11.6, rbmx-2, C48B4.9, zipt-2.3, R05A10.5, F56C3.10, Y39H10B.3, pros-1, F49H12.2, ugtp-1, Y105C5A.1274, scbp-2, abu-7, his-7, C18D11.3, Y47A7.2, C39F7.1,
F10A3.12, sri-66, pqn-54, mam-4, unc-70, clec-73, arp-1, F53A9.3, ZK673.11, F54F7.2, D2092.10, Y49F6A.5, kcnl-2, fbxb-108, hlh-10, ppcd-1, F58F9.9, egl-36, Y54G2A.49, lbp-9, nspb-10, T03E6.8, nmr-2, F17E9.3, R02D5.3,
F10C1.1, ulp-5, Y68A4A.13, C10C6.3, F35B12.10, Y64G10A.10, F20D6.5, pfd-3, flp-21, pqn-18, C34G6.3, let-805, ufc-1, T07A5.7, mbl-1, clc-8, tmem-120, W08E3.4, F19B2.7, srx-58, ced-9, srw-130, phac-1, glna-3, tnt-2,
mboa-4, mai-2, C30E1.4, Y113G7B.27, tmed-10, ptr-6, B0207.2, H31G24.1, T09F5.2, mfsd-8.1, pqn-52, F22E5.6, F52F10.2, W01D2.3, phf-31, ugt-39, his-64, sco-1, oac-31, Y51H7C.3, K07C5.13, sre-51, gly-20, srp-1, ubxn-2,
timm-17B.2, nlp-7, snrp-40.2, M01E5.3, K08D10.13, M01E5.1, his-20, str-106, T19H12.3, bus-4, T27A8.3, Y76G2A.2, F32B5.2, Y48C3A.5, Y48G1C.8, wago-11, marc-1, M01G12.7, F16C3.2, W07A12.4, F41C3.7, Y45F10B.13, C23H3.5, R02C2.7, C06A1.3,
fbxa-41, Y46G5A.7, K08C7.1, K08C9.1, jmjd-3.2, rnr-1

Transcription factor: eor-1 (C2H2-type domain-containing protein;Zinc finger protein)
